plasma membrane (part 8 of 10)
Homo sapiens, Gene Ontology annotations

The membrane surrounding a cell that separates the cell from its external environment. It consists of a phospholipid bilayer and associated proteins.

Identifier: GO:0005886
Synonyms: cell membrane; cellular membrane; cytoplasmic membrane; plasmalemma
Parent terms: is a membrane; part of cell periphery
Child terms with annotated genes: cornified envelope (60); immunological synapse (53); phagocytic cup (31); external side of plasma membrane (386); cytoplasmic side of plasma membrane (178); lateral plasma membrane (72); extrinsic component of plasma membrane (104); leading edge membrane (189); cell trailing edge membrane (2); growth cone membrane (8); sarcolemma (140); cell body membrane (31); tetraspanin-enriched microdomain (10); sperm plasma membrane (13); plasma membrane region (1373); plasma membrane protein complex (666); apical plasma membrane urothelial plaque (4)
Aspect: cellular component
Further genes annotated only to more specific terms: 430
Evidence codes: EXP inferred from experiment; HDA high-throughput direct assay; IBA biological aspect of ancestor; IC inferred by curator; IDA direct assay; IEA electronic annotation; IGI genetic interaction; IMP mutant phenotype; IPI physical interaction; ISM sequence model; ISS sequence or structural similarity; NAS non-traceable author statement; RCA reviewed computational analysis; TAS traceable author statement

Genes annotated directly, continued:
- IL1B: located in, NAS PMID:23847621
- CAVIN4: located in, IDA; IDA PMID:26497963; IEA
- SGMS2: is active in, IBA | located in, IDA PMID:14685263; IDA PMID:30779713; TAS; IEA
- SPHK1 (sphingosine kinase 1): located in, IDA; IDA PMID:19854831; IDA PMID:21075214; IEA
- EMP1: is active in, IBA | located in, IDA PMID:12107182
- TNFSF8: located in, TAS PMID:8391931; TAS
- TXK: is active in, IBA | located in, IDA; EXP PMID:17177976; IEA
- CCR5: located in, TAS PMID:10201901; EXP PMID:10383387; TAS PMID:10393923; TAS; 1 more
- LGR5: is active in, IBA | located in, IDA PMID:21693646; IDA PMID:22815884; IDA PMID:23439653; TAS PMID:9642114; 2 more
- GPR3: is active in, IBA | located in, TAS PMID:7639700; IEA
- RAPGEF2: is active in, IBA | located in, IDA; NAS PMID:10934204; ISS; IEA
- PICALM: located in, IDA PMID:16262731; IEA
- HYAL2: located in, IDA (part of bronchial epithelial cell) PMID:18390475; IDA PMID:21740893; EXP PMID:34906488; TAS; 1 more
- THSD7A: is active in, IBA | located in, EXP PMID:22194972; EXP PMID:25394321; IDA PMID:27214550; IEA
- IGHV3-64: located in, NAS PMID:20176268; NAS PMID:22158414; IEA
- TUSC3: located in, NAS PMID:19717468; TAS
- HCAR1: is active in, IBA | located in, IDA PMID:19047060; TAS; IEA
- FZD7 (frizzled class receptor 7): is active in, IBA | located in, IDA; IDA PMID:18256285; IDA PMID:27386966; TAS; 1 more
- CR2 (complement C3d receptor 2): is active in, IDA PMID:1383329; IDA PMID:1702139; IBA | located in, NAS PMID:2563370; TAS; IEA
- CAV2 (caveolin 2): located in, IDA (part of basolateral plasma membrane) PMID:12743374; IDA PMID:15569306; IDA PMID:15788404; IDA PMID:8552590; 1 more
- PHLDA3: is active in, IBA | located in, IDA PMID:19203586
- SLC6A6: is active in, IDA PMID:41652173; IBA | located in, IDA (part of retinal pigment epithelial cell) PMID:28112518; IDA PMID:31345061; IDA PMID:31903486; TAS; 2 more
- CHRNA7: is active in, IDA (part of macrophage) PMID:16968406; ISS; IBA; IEA | located in, IDA PMID:12508119; IDA (part of blood vessel endothelial cell) PMID:16280133; IDA PMID:27789755; TAS; 1 more
- TREH: located in, TAS PMID:8773341; ISS; IEA
- AQP10: is active in, IBA | located in, IDA; EXP PMID:11573934; EXP PMID:12084581; EXP PMID:23382902; 3 more
- TMEM198 (transmembrane protein 198): is active in, IBA | located in, IDA PMID:21536646; IEA
- EZR: is active in, IBA | located in, IDA; IDA (existence overlaps sphingosine-1-phosphate receptor signaling pathway) PMID:23106337; IDA PMID:7844168; IEA
- STOML2: located in, IDA; EXP PMID:10713127; EXP PMID:18641330; EXP PMID:21746876; 2 more
- CCDC88A: located in, IDA; IDA PMID:15882442; EXP PMID:16139227; IDA PMID:27864364; 1 more
- BACE2: is active in, IBA | located in, IDA PMID:21907142; IEA
- PTPRD: located in, TAS PMID:7896816; TAS; IEA
- PTPRC: located in, IDA (part of T cell) PMID:12354383; EXP PMID:22174689; TAS PMID:2956090; TAS; 2 more
- MYH9: located in, IDA PMID:16186248; IDA PMID:16403913; EXP PMID:20944748; IEA
- KIR2DL5B (killer cell immunoglobulin like receptor, two Ig domains and long cytoplasmic tail 5B): located in, IEA | is active in, IBA
- PCDHA3: is active in, IBA | located in, TAS PMID:10380929; IEA
- CTSL: located in, IDA (part of monocyte-derived dendritic cell) PMID:22365146
- SLC48A1: is active in, IBA | located in, IDA PMID:18418376
- SNX11: located in, IDA PMID:26818531; IEA
- CLEC1A: is active in, IBA | located in, TAS PMID:10671229
- VAMP7: is active in, IBA | located in, IDA (part of mast cell) PMID:18253931; TAS
- GPR176: is active in, IBA | located in, TAS PMID:7893747; TAS; ISS; IEA
- L1CAM: is active in, IBA | located in, IDA; EXP PMID:12514225; IDA PMID:20621658; EXP PMID:22973895; 3 more
- CHMP2A: located in, IDA PMID:24878737
- EFNA4: is active in, IBA | located in, TAS PMID:8660976; TAS; IEA
- IGHV1-58: located in, NAS PMID:20176268; NAS PMID:22158414; IEA
- GRPR: is active in, IBA | located in, IDA; IMP PMID:1655761; TAS PMID:7838118; TAS PMID:8391296; 3 more
- SLC50A1: located in, IDA PMID:21107422; TAS; IEA
- CTLA4: located in, EXP PMID:18468488; EXP PMID:18641304; IMP PMID:28484017; TAS PMID:3220103; 2 more
- MARK3: is active in, IBA | located in, IDA PMID:21145462; IEA
- NOX4: is active in, IBA | located in, IDA PMID:16019190; IDA PMID:21343298; TAS; IEA
- SLC6A1: is active in, IDA PMID:10973981; IBA | located in, TAS; IEA; ISS
- ABCC6: is active in, IBA | located in, IDA; TAS PMID:10835642; TAS
- SLC9A3: is active in, IBA | located in, IDA; EXP PMID:25851603; IDA PMID:26358773; IDA PMID:35613257; 3 more
- CALM3: located in, TAS PMID:10899953
- SDC1: is active in, IEA | located in, TAS PMID:2324102; TAS
- SLC45A4 (solute carrier family 45 member 4): is active in, IDA PMID:40836097 | located in, IEA
- KCNA2: located in, EXP PMID:11211111; IMP PMID:19912772; EXP PMID:20220134; EXP PMID:23769686; 6 more
- SLC24A1: is active in, IBA | located in, IDA PMID:26631410; TAS PMID:9478004; TAS; IEA; 1 more
- PALM (paralemmin): located in, IDA; IDA PMID:16386234; NAS PMID:9615234; IEA
- KCNN2: is active in, IBA | located in, IDA PMID:19815520; IDA PMID:27165696; TAS
- FXYD3: located in, TAS PMID:7836447; TAS; IEA
- COL17A1: located in, IDA; TAS PMID:9012408; TAS
- PJA2: located in, IDA PMID:21423175; IEA
- TRAV8-1: located in, NAS PMID:20452950; IEA
- DKK1: located in, IDA PMID:16263759
- LIPI: located in, IDA; EXP PMID:12963729; IDA PMID:12963729; TAS; 1 more
- BTN3A1: located in, IDA PMID:21918970; TAS; IEA
- CD52: located in, TAS PMID:1711975; TAS; IEA
- CDH2: located in, IDA; IDA PMID:22467863; EXP PMID:23863954; TAS; 2 more
- TMEM150A: is active in, IBA | located in, IDA PMID:25608530; IEA
- ADORA2A: is active in, IDA PMID:25644539; IBA | located in, IDA PMID:16339847; IMP PMID:21393508; TAS PMID:8794889; TAS; 2 more
- HTR1F: is active in, IBA | located in, IMP PMID:21422162; TAS PMID:8380639; EXP PMID:8384716; TAS; 1 more
- SPAM1: located in, TAS PMID:8195297; TAS; IEA
- NCR3LG1: is active in, IDA PMID:19528259 | located in, TAS; IEA
- NOTCH2: is active in, IBA | located in, IDA; IDA PMID:29329397; IDA PMID:9244302; TAS; 1 more
- MACF1: located in, IDA; IDA PMID:20937854; IEA
- MAP3K12 (mitogen-activated protein kinase kinase kinase 12): located in, TAS PMID:8663324; ISS; IEA
- ABCA7: located in, IDA; EXP PMID:12917409; IDA PMID:14570867; EXP PMID:14592415; 3 more
- SNAP23: is active in, IDA PMID:30811271; IBA | located in, IDA; IDA (part of mast cell) PMID:18253931; IDA (part of parathyroid gland) PMID:18457912; TAS; 1 more | part of, IDA PMID:26733245
- ACVR1B: is active in, IBA | located in, IDA PMID:9032295; TAS; IEA
- SPTBN4: is active in, IBA | located in, ISS
- USP8: located in, EXP PMID:16520378; IEA
- GAL3ST1: located in, TAS PMID:9030544
- GCGR: is active in, IBA; IEA | located in, EXP PMID:19657311; EXP PMID:23863937; EXP PMID:27111510; IMP PMID:28514451; 6 more
- NOS3: is active in, IBA | located in, IDA (part of aortic endothelial cell) PMID:25131610; TAS; IEA
- SLC31A2 (solute carrier family 31 member 2): is active in, IBA | located in, IDA PMID:17944601; TAS PMID:9207117
- ADCY4: is active in, IBA | located in, IDA; EXP PMID:21228062; TAS; IEA
- FASLG: located in, IDA PMID:12201652; TAS PMID:7826947; IEA
- STXBP3: is active in, IBA | located in, IDA PMID:18588921; IEA
- ABHD17A: is active in, IBA | located in, IDA PMID:26701913; TAS; IEA
- ATP1B1: located in, IDA PMID:18522992; IGI with ATP1A1, ATP1A3, ATP1A2 (part of cardiac muscle cell) PMID:19751721; IDA PMID:31732153; EXP PMID:34011520; 2 more
- OPN1SW: is active in, IBA | located in, EXP PMID:2937147; IDA PMID:31380578; IDA PMID:31730232; TAS PMID:9089077; 1 more
- LPAR6: is active in, IBA | located in, IDA; IDA PMID:18297070; EXP PMID:36173926; TAS; 1 more
- RELL2: located in, EXP PMID:16389068; IEA
- DMD (dystrophin): located in, NAS PMID:19899002; TAS PMID:22105192; IEA
- APLP1: is active in, IBA | located in, IDA PMID:16531006; IEA
- HYCC1: is active in, IBA | located in, IDA; EXP PMID:16951682; IDA PMID:26571211; IEA
- TRBJ2-2: located in, NAS PMID:20452950; IEA
- SCN4B: is active in, IBA | located in, IDA PMID:24297919; IEA
- ACE2: is active in, IDA PMID:33163980; IDA PMID:36228039; IDA PMID:36735681; IDA (part of respiratory tract epithelial cell) PMID:36757924; 1 more | located in, EXP PMID:18424768; IDA PMID:21068237; TAS; IEA
- RYR1: located in, IDA PMID:11206130; TAS PMID:2298749; IEA
- CDK14: located in, IDA PMID:19524571; IDA PMID:20059949; IEA
- IGF1R: is active in, IBA | located in, IDA; IC PMID:7679099; TAS; ISS; 1 more
- ADGRG6 (adhesion G protein-coupled receptor G6): is active in, IDA PMID:31924782; IBA | located in, IDA PMID:15189448; EXP PMID:15225624; IDA PMID:24227709; IEA
- FPR3: is active in, IBA | located in, IDA; EXP PMID:15623572; EXP PMID:24108355; TAS PMID:8198572; 2 more
- NLGN1: located in, NAS PMID:14522992; IMP PMID:28841651; TAS; ISS (part of dendrite; part of hippocampal neuron); 2 more
- SPACA6: is active in, IDA (part of spermatocyte) PMID:39423812
- TRBV6-3: is active in, IBA | located in, NAS PMID:20452950; IEA
- PCDHA1: is active in, IBA | located in, TAS PMID:10380929; IEA
- IL20RA: is active in, IDA PMID:14580208; IBA | located in, TAS
- KCNJ12: is active in, IBA | located in, EXP PMID:21209095; TAS; IEA
- RAPGEF6: is active in, IBA | located in, IDA PMID:11524421; IEA
- IGLV3-16: located in, NAS PMID:20176268; NAS PMID:22158414; IEA
- HDLBP: located in, TAS PMID:1318310; TAS
- SLC15A2: is active in, IBA | located in, IC PMID:18367661; IC PMID:18762712; EXP PMID:20406817; IC (part of kidney) PMID:7756356; 4 more
- ULBP1: located in, IDA; IDA PMID:11239445; EXP PMID:12782710; TAS; 1 more
- CD8B: located in, IDA; EXP PMID:11714755; TAS PMID:3145195; EXP PMID:3145196; 2 more
- ADAP1: is active in, IBA | located in, IDA PMID:10333475; IDA PMID:10448098
- IL13RA1: is active in, IC PMID:9013879 | located in, IPI PMID:18243101; TAS PMID:9083087; TAS; IEA
- MS4A4A: is active in, IBA | located in, IDA PMID:23874341
- CLDN7 (claudin 7): is active in, IBA | located in, IDA PMID:12673207; EXP PMID:14502431; IDA PMID:20375010; IEA
- LGR4: is active in, IBA | located in, IDA PMID:22815884; TAS; IEA
- CD55: located in, IDA (part of erythrocyte) PMID:6211481; TAS; IEA
- ICOS: is active in, IDA PMID:30523347 | located in, TAS; IEA
- PRKCZ: located in, TAS PMID:7925449; IEA
- MPP1: is active in, IBA | located in, IDA; TAS PMID:1713685; EXP PMID:19144871; IEA
- CD81: is active in, IBA | located in, EXP PMID:1383329; IDA PMID:14676841; EXP PMID:1695320; IDA PMID:20237408; 6 more
- PTGDR: is active in, IBA | located in, IDA PMID:20959461; TAS; IEA
- ATP6V1F: located in, NAS PMID:32001091
- TRBV24-1: is active in, IBA | located in, NAS PMID:20452950; IEA
- CSNK2B: colocalizes with, IDA PMID:19233263
- GRIN1: is active in, IBA | located in, IDA PMID:26875626; IDA PMID:26919761; IDA PMID:28095420; IDA PMID:28105280; 10 more
- CRIPTO3: located in, IDA PMID:18835250; IEA
- ARL4C: is active in, IBA | located in, IDA; IDA PMID:17398095; TAS; IEA
- AGTR2: is active in, IBA | located in, IC PMID:10406457; TAS PMID:7945336; TAS; ISS; 1 more
- TMEM43: is active in, IDA | located in, EXP PMID:34050020; IEA
- TMEM131L: is active in, IBA | located in, IDA PMID:23690469; IEA
- CLEC2D: located in, TAS PMID:10541800; EXP PMID:15104121; EXP PMID:20843815; TAS; 1 more
- ARHGEF39: is active in, IBA | located in, IDA PMID:22327280; IEA
- CD200: located in, TAS PMID:3032785; TAS; IEA
- PHEX: is active in, IBA | located in, IDA; TAS PMID:9593714; IEA
- TMEM106B: located in, EXP PMID:37421949; IEA
- ITGB4 (integrin subunit beta 4): located in, IDA; IDA PMID:21310825; IDA PMID:24851274; TAS; 1 more
- EPB42: located in, TAS PMID:1350227; IEA
- PIK3C2A: is active in, IBA | located in, IDA PMID:10766823; IDA PMID:11239472; EXP PMID:17038310; IDA PMID:21081650; 1 more
- TLCD1: is active in, IBA | located in, IDA PMID:30509349; IEA
- CD164: located in, IDA PMID:10491205; NAS PMID:11027692; IDA PMID:26197441; TAS PMID:9680353; 2 more
- LRP8: is active in, IDA PMID:30873003; IBA | located in, NAS PMID:10380922; EXP PMID:30873003; TAS; IEA
- CDH13: located in, IDA; IDA PMID:10737605; TAS; IEA; 1 more
- MMP15: located in, TAS PMID:7649159; TAS
- CORO1A: is active in, IBA | located in, IDA (part of microglial cell) PMID:17341475; IDA (part of mature neutrophil) PMID:17442961; IEA
- STX6: located in, TAS PMID:9697774
- GABRA1: is active in, IBA | located in, IDA; TAS PMID:2465923; EXP PMID:25489750; TAS; 2 more
- RFTN1: located in, IDA PMID:12805216; IDA PMID:21266579; IEA
- RGS14: is active in, IBA | located in, IPI PMID:11976690; TAS; ISS; IEA
- TRAV13-2: located in, NAS PMID:20452950; IEA
- TRAV41: located in, NAS PMID:20452950; IEA
- TIAM1: is active in, IBA | located in, IDA (part of dopaminergic neuron) PMID:23109420; IEA
- MPL: is active in, IDA PMID:25538044 | located in, IDA; EXP PMID:15899890; EXP PMID:32029621; TAS; 1 more
- GSK3B: located in, IDA PMID:20937854; IEA
- GSDMD: is active in, IDA PMID:32109412; IDA PMID:33883744; IDA PMID:36227980; IDA PMID:38530158; 1 more | located in, EXP PMID:27281216; IDA PMID:33883744; EXP PMID:38530158; EXP PMID:38599239; 2 more
- PICK1: located in, IDA PMID:11343649; TAS
- TSPAN33: is active in, IBA | located in, IDA PMID:23091066; EXP PMID:26686862; TAS; IEA
- CD101: located in, TAS PMID:7722300
- TRAV34: located in, NAS PMID:20452950; IEA
- THEM4: located in, EXP PMID:11598301; TAS; IEA
- CLDN8: is active in, IBA | located in, HDA PMID:16780588; ISS; IEA
- RASGRF1: is active in, IBA | located in, NAS PMID:10918068; TAS
- SGCZ: located in, NAS PMID:19899002; TAS; IEA
- NMT2 (N-myristoyltransferase 2): located in, IDA; IDA PMID:9506952
- SLC12A1: located in, TAS PMID:7929272; TAS
- PIM1: located in, IDA PMID:16186805; IEA
- FADD: located in, IDA PMID:22510408
- IGSF6: located in, TAS PMID:9809579
- HSPD1: located in, IDA (part of epithelial cell) PMID:11027668; IEA
- SLC2A12: located in, IDA; TAS; ISS; IEA
- GABRA4: is active in, IBA | located in, TAS PMID:8719416; TAS; ISS; IEA
- PLP2: is active in, IBA | located in, IDA PMID:15474493
- CACNA1D: located in, TAS; IEA; ISS PMID:21859974
- AKAP7: located in, TAS PMID:10613906
- MARCKS: is active in, IBA | located in, IDA; EXP PMID:2034276; TAS; IEA
- IGHV3-38-3: located in, NAS PMID:20176268; NAS PMID:22158414; IEA
- GYPC (glycophorin C (Gerbich blood group)): located in, IDA; TAS PMID:2416746; NAS PMID:8219208; TAS; 1 more
- IGHV7-81: located in, NAS PMID:20176268; NAS PMID:22158414; IEA
- FGFR4: is active in, IBA | located in, TAS PMID:10918587; IDA PMID:18061161; IDA PMID:20683963; TAS; 1 more
- NEDD4: located in, IMP PMID:15126635; IDA PMID:16118794; ISS; IEA
- SLC7A11: is active in, IDA PMID:40246981; IBA | located in, IDA PMID:11417227; IDA PMID:15151999; IPI with SLC3A2 PMID:34880232; TAS; 1 more
- KIR3DL2: is active in, IBA | located in, TAS PMID:7716543; TAS; IEA
- SLC43A1: is active in, IBA | located in, TAS PMID:12930836; TAS; ISS; IEA
- SCN8A: located in, IDA; IDA PMID:29726066; IEA
- NPY5R (neuropeptide Y receptor Y5): is active in, IBA | located in, TAS PMID:8824284; TAS; IEA
- CALM2: located in, TAS PMID:10899953
- ANK3: is active in, IBA | located in, IDA; ISS
- SLC2A2: is active in, IBA | located in, IDA; IDA PMID:28083649; EXP PMID:40209957; TAS PMID:8027028; 2 more
- IL12RB1: is active in, IC PMID:8943050 | located in, IPI PMID:11114383; TAS
- HS6ST1: located in, TAS PMID:9535912
- ADCY3: is active in, ISS (part of olfactory epithelium); IBA | located in, IDA; IDA PMID:11549699; TAS PMID:9920776; TAS; 1 more
- LRRC26: located in, IDA; IDA PMID:22547800; IEA
- SLC17A4 (solute carrier family 17 member 4): located in, TAS PMID:10319585; IEA
- SNX18: is active in, IBA | located in, EXP PMID:20427313; IEA
- TFRC: is active in, IDA PMID:26642240 | located in, EXP PMID:17081065; IGI with B2M, HFE PMID:18353247; IDA (part of brain microvascular endothelial cell; part of endothelial cell of umbilical vein) PMID:23137377; TAS PMID:6090955; 2 more
- CLDN10: is active in, IBA | located in, EXP PMID:19383724; EXP PMID:28686597; IDA PMID:28771254; EXP PMID:35650657; 1 more
- BAG4: located in, IDA PMID:21712384
- PRRG4: is active in, IBA | located in, IDA PMID:23873930; IEA
- ATP2B2: is active in, IBA | located in, IDA PMID:11786550; IDA PMID:12624087; NAS PMID:1313367; EXP PMID:17234811; 3 more
- SCN9A: located in, EXP PMID:15385606; IMP PMID:17145499; EXP PMID:17167479; EXP PMID:19369487; 5 more
- TRBV11-2 (T cell receptor beta variable 11-2): is active in, IBA | located in, NAS PMID:20452950; IEA
- ERBB3: is active in, IBA; IEA | located in, IDA; TAS PMID:17701904; TAS PMID:2687875; EXP PMID:33497358; 2 more
- PPP3CA (protein phosphatase 3 catalytic subunit alpha): located in, IDA PMID:15955804; EXP PMID:22343722; IDA PMID:28881575; IEA
- NPY1R: is active in, IDA PMID:35165283; IDA PMID:35507650; IBA | located in, TAS PMID:1317848; TAS; IEA
- S1PR2: is active in, IBA | located in, IDA PMID:24851274; EXP PMID:25274307; IDA PMID:29453251; TAS; 1 more
- SGMS1: is active in, IBA | located in, TAS PMID:14976195
- PTPRU: located in, NAS PMID:8700514; TAS; IEA
- EEF1A1: located in, IDA PMID:26497934; IEA
- PKD1L3: located in, IDA PMID:23212381; IEA
- PON2: located in, IDA PMID:15772423
- CD209: is active in, IDA PMID:14709546 | located in, IDA PMID:12421943; TAS; IEA
- PAG1: is active in, IBA | located in, IDA; IDA PMID:10790433; TAS; IEA
- MST1R: is active in, IBA | located in, TAS PMID:7939629; TAS; IEA
- PCDHA8: is active in, IBA | located in, TAS PMID:10380929; IEA
- TMEM150C: is active in, IBA | located in, IDA PMID:25608530; IEA
- MAP1B: located in, IDA PMID:19567321
- LRPAP1 (LDL receptor related protein associated protein 1): is active in, IBA | located in, IDA PMID:16263759
- KCNE3 (potassium voltage-gated channel subfamily E regulatory subunit 3): colocalizes with, IPI with KCNQ1 PMID:10646604 | located in, IDA; EXP PMID:12954870; IEA
- SLC36A2: located in, IDA PMID:19033659; TAS; IEA
- STOM: is active in, IBA | located in, IDA; EXP PMID:12130500; IDA PMID:1547348; EXP PMID:9243190; 3 more
- CNR1: is active in, IBA | located in, IDA; TAS PMID:1718258; IDA PMID:17895407; EXP PMID:21895628; 2 more
- ANO8: is active in, IBA | located in, IDA PMID:22946059; TAS; IEA
- KCNK4: is active in, IBA | located in, IMP PMID:22282805; EXP PMID:23341632; EXP PMID:25471887; EXP PMID:25500157; 3 more
- TRAV18 (T cell receptor alpha variable 18): located in, NAS PMID:20452950; IEA
- EFNB3: is active in, IBA | located in, IDA PMID:17251577; TAS PMID:9126477; TAS; IEA
- VPS4B: located in, NAS PMID:19234443
- SLC29A4: is active in, IBA | located in, EXP PMID:15448143; EXP PMID:16873718; EXP PMID:17121826; IDA PMID:20858707; 2 more | part of, IEA
- DAGLB: is active in, IBA | located in, IDA; IDA PMID:14610053; TAS; IEA
- EDA: located in, TAS PMID:10484778; TAS PMID:9736768; TAS; ISS; 1 more
- AMER2: is active in, IBA | located in, IDA; IDA PMID:22128170; IEA
- TRBV20-1: is active in, IBA | located in, NAS PMID:20452950; IEA
- SLC17A2 (solute carrier family 17 member 2): located in, TAS PMID:9149941; IEA
- CFAP410: located in, IDA PMID:21834987
- SLC7A9: is active in, IBA | located in, TAS PMID:10471498; EXP PMID:16825196; EXP PMID:32817565; TAS; 2 more
- ERVH48-1 (endogenous retrovirus group 48 member 1, envelope): colocalizes with, IDA PMID:23492904
- TBC1D24: is active in, IBA | located in, IDA; EXP PMID:20727515; IEA
- PERP (p53 apoptosis effector related to PMP22): located in, EXP PMID:25486861; EXP PMID:30321533; EXP PMID:31898316; TAS; 2 more
- IGKV3-11: located in, NAS PMID:20176268; NAS PMID:22158414; TAS; IEA
- MTOR: is active in, IDA PMID:21867682 | located in, IEA
- ANKH: is active in, IBA | located in, IDA PMID:20943778; TAS; ISS; IEA
- FPR1: is active in, IBA | located in, TAS PMID:10823817; TAS PMID:10882119; EXP PMID:15153520; EXP PMID:2176894; 5 more
- EPGN: located in, IDA PMID:15611079
- LDLR (low density lipoprotein receptor): is active in, IBA | located in, EXP PMID:17461796; EXP PMID:19520913; TAS PMID:2777800; TAS PMID:6327078; 3 more
- WLS (Wnt ligand secretion mediator): located in, EXP PMID:18160347; IDA PMID:18160348; IDA PMID:24768165; TAS; 1 more
- PTPRG: located in, TAS PMID:8382771; IEA
- P2RY1: is active in, IBA | located in, IDA PMID:25822790; TAS PMID:8630005; TAS; ISS; 1 more
- PPP3R1: located in, IDA; EXP PMID:25255805; IEA
- CACHD1: located in, IDA PMID:30181139; IEA
- KCNC3: located in, EXP PMID:10712820; EXP PMID:16501573; EXP PMID:19953606; EXP PMID:22289912; 6 more
- ELAPOR1: is active in, IBA | located in, IDA; IDA PMID:21072319; EXP PMID:26045166; IEA
- PKP3: is active in, IBA | located in, IDA PMID:25501895; IDA PMID:30949721; TAS; IEA
- CD160: is active in, IBA | located in, IDA PMID:11978774; EXP PMID:12486241; IDA PMID:18193050; IDA PMID:19109136; 3 more
- ANKRD27: is active in, IBA | located in, EXP PMID:23104059; IDA PMID:24856514; IEA
- SLC26A2: is active in, IBA; IEA | located in, IMP PMID:15294877; IMP PMID:7923357; TAS PMID:8528239; TAS; 1 more
- IGKV6D-41: located in, NAS PMID:20176268; NAS PMID:22158414; IEA
- GRM7 (glutamate metabotropic receptor 7): is active in, IBA | located in, IMP PMID:33500274; NAS PMID:9473604; TAS; IEA
- ACVR1C: is active in, IC PMID:15531507; IBA | located in, TAS
- GABRG2: is active in, IBA | located in, TAS PMID:2538761; EXP PMID:27864268; TAS; ISS; 1 more
- HRH2: is active in, IBA | located in, TAS PMID:1714721; TAS; IEA
- UNC79: located in, IDA PMID:32494638; NAS PMID:34929720; TAS; IEA
- CNKSR1: located in, TAS PMID:9814705
- TSPO2: located in, IDA; IDA (part of erythrocyte) PMID:27641616; IDA (part of erythrocyte) PMID:31989647; IEA
- AMN: located in, EXP PMID:14576052; EXP PMID:29402915; EXP PMID:30523278; TAS; 1 more
- TRBV5-4: is active in, IBA | located in, NAS PMID:20452950; IEA
- SERINC3: located in, IDA PMID:37474505; TAS; IEA
- MIGA1: located in, IDA PMID:26711011
- TM2D3: located in, IDA PMID:38016980; IEA; ISM PMID:27764101
- ANPEP: is active in, IBA | located in, IDA; IDA PMID:2564851; EXP PMID:9056417; TAS; 1 more
- KCNK1: is active in, IBA | located in, EXP PMID:15820677; EXP PMID:17693262; EXP PMID:20498050; IDA PMID:21653227; 9 more
- IGLV2-11: located in, NAS PMID:20176268; NAS PMID:22158414; TAS; IEA
- EPHA5: is active in, ISS; IBA | located in, IDA; IDA PMID:10375373; TAS; IEA
- ESR1: located in, IDA PMID:15569929; TAS; IEA
- SLC30A8: is active in, IBA | located in, IDA; IDA PMID:15331542; EXP PMID:16984975; IEA
- OPRM1: is active in, IBA | located in, EXP PMID:10529478; EXP PMID:12589820; EXP PMID:16580639; EXP PMID:7891175; 7 more
- TSPAN8: is active in, IBA | located in, EXP PMID:27180357; EXP PMID:34524408; EXP PMID:37204469; EXP PMID:37835445; 1 more
- CD27 (CD27 molecule): is active in, IDA PMID:28011863; IEA | located in, NAS PMID:12324477; TAS; IEA
- ARF5: is active in, IBA | located in, IDA PMID:36735494; IEA
- IGLV3-25: located in, NAS PMID:20176268; NAS PMID:22158414; TAS; IEA
- KIR2DS3: is active in, IBA | located in, TAS PMID:8765026; IEA
- TRBV10-3: is active in, IBA | located in, NAS PMID:20452950; IEA
- IGKV1D-12: located in, NAS PMID:20176268; NAS PMID:22158414; TAS; IEA
- ICAM1: is active in, IDA PMID:3086451; IDA PMID:3340213; IBA | located in, TAS PMID:2538243; NAS PMID:3349522; TAS; IEA
- IGKV1D-43: located in, NAS PMID:20176268; NAS PMID:22158414; IEA
- ABCC1: is active in, IBA | located in, IDA; TAS PMID:1360704; EXP PMID:16230346; IDA PMID:17050692; 5 more
- MBLAC2: located in, IDA PMID:33219126; IEA
- IGKV1-13: located in, NAS PMID:20176268; NAS PMID:22158414; IEA
- HCRTR2: is active in, IBA | located in, IDA; IDA PMID:26950369; TAS PMID:9491897; TAS; 1 more
- PSEN2: located in, IDA PMID:15274632; TAS
- CCR7 (C-C motif chemokine receptor 7): located in, IDA (part of neutrophil) PMID:21051556; TAS; IEA
- LY75: is active in, IBA | located in, TAS PMID:9553150
- SLC17A1: located in, TAS PMID:8288239; TAS; IEA
- ADAM9: is active in, IBA | located in, EXP PMID:8647900; IEA
- CACNA1H: located in, EXP PMID:25907736; IDA PMID:27149520; EXP PMID:27729216; EXP PMID:9670923; 3 more
- EPHB2: is active in, IBA | located in, IDA; TAS; IEA; ISS
- AMBP: is active in, IBA | located in, IDA PMID:12817471; EXP PMID:22096585; EXP PMID:32092412; IEA
- HTR2B: is active in, IBA | located in, IDA PMID:12970106; IDA PMID:15625277; IDA PMID:15862800; IDA PMID:18703043; 9 more
- CD36: located in, EXP PMID:16880211; IDA PMID:22022213; IDA PMID:24503477; TAS PMID:2468669; 4 more
- PPP5C: located in, EXP PMID:19948726; IEA
- CALCRL: colocalizes with, IDA PMID:9620797 | is active in, IBA | located in, IDA; IDA PMID:10882736; IDA PMID:18039931; EXP PMID:30115739; 3 more
- SLC16A7: is active in, IBA | located in, IDA; IDA PMID:15505343; IDA PMID:32415067; TAS; 1 more
- FADS2: located in, TAS PMID:9867867
- LRRC8C: is active in, IBA | located in, IDA PMID:24790029; IMP PMID:26824658; EXP PMID:28193731; TAS; 2 more
- TIRAP: is active in, IDA PMID:16751103; IBA | located in, IDA PMID:19948740; TAS; IEA
- TRAF5: located in, NAS PMID:33495445
- ADORA1: is active in, IDA PMID:25644539; IBA | located in, IDA; TAS PMID:1530647; IDA PMID:27134041; TAS; 1 more
- TNFRSF10A (TNF receptor superfamily member 10a): is active in, IBA | located in, IDA PMID:22240897; TAS; IEA
- GSDME: is active in, IDA PMID:28459430 | located in, EXP PMID:28045099; IDA PMID:28459430; IEA
- SIGLEC1: is active in, IDA PMID:28129379; IBA | located in, IEA
- KIF14: colocalizes with, IPI with AKT1 PMID:24784001
- FGFRL1: is active in, IBA | located in, IDA PMID:12813049; IDA PMID:18061161; TAS; IEA
- WDR48 (WD repeat domain 48): located in, NAS PMID:30466959
- SLC4A3: is active in, IBA | located in, IDA PMID:29167417; TAS PMID:7923606; TAS; IEA
- PXN: located in, IDA PMID:17449030; TAS; ISS
- SDF4 (stromal cell derived factor 4): colocalizes with, ISS PMID:17442889 | located in, IEA
- IGLV8-61: located in, NAS PMID:20176268; NAS PMID:22158414; IEA
- TENM2: is active in, IBA | located in, EXP PMID:21724987; IDA PMID:21724987; ISS; IEA
- AXL (AXL receptor tyrosine kinase): is active in, IBA | located in, IDA; TAS PMID:1656220; EXP PMID:28076778; EXP PMID:29379210; 2 more
- MPZ: is active in, IBA | located in, IDA PMID:18337304; TAS PMID:7506095; NAS PMID:7693130; TAS; 1 more
- AQP1: is active in, IBA | located in, IDA; IDA PMID:12002613; IDA PMID:12051745; IDA PMID:14521551; 12 more
- CALHM5: is active in, IBA | located in, IDA PMID:41894331; IEA
- TRBV7-1: is active in, IBA | located in, NAS PMID:20452950; IEA
- EREG: located in, TAS PMID:9337852; IEA
- TRAV4: located in, NAS PMID:20452950; IEA
- RAB22A: located in, IDA PMID:11870209; ISS; IEA
- DGKD: is active in, IBA | located in, IDA PMID:12084710; IDA PMID:12200442; TAS; IEA
- IFNAR2: is active in, IBA | located in, TAS PMID:7588638; EXP PMID:7665574; IDA PMID:7759950; EXP PMID:8181059; 3 more
- ANKRD13A (ankyrin repeat domain 13A): is active in, IBA | located in, IDA; IDA PMID:22298428; IEA
- IGKV1D-33: located in, NAS PMID:20176268; NAS PMID:22158414; TAS; IEA
- NF2: is active in, IBA | located in, IDA; IDA PMID:10401006; TAS
- GPR37L1 (G protein-coupled receptor 37 like 1): is active in, IBA | located in, IDA; IDA PMID:28688853; TAS; IEA
- CD1B: located in, EXP PMID:10899914; EXP PMID:10981968; EXP PMID:14716313; TAS PMID:2447586; 3 more
- IGFLR1: is active in, IBA | located in, IDA; IDA PMID:21454693; IEA
- IGLV2-14: located in, NAS PMID:20176268; NAS PMID:22158414; TAS; IEA
- KCNK12: is active in, IBA | located in, IDA PMID:25148687; IEA
- TGFBR2: is active in, IBA | located in, IDA; NAS PMID:18243111; NAS PMID:20207738; IDA PMID:25893292; 2 more
- SLC16A6: is active in, IBA | located in, TAS PMID:9425115
- CHRNA1: is active in, IBA | located in, IDA; EXP PMID:27375219; TAS; IEA; 1 more
- PLSCR2: is active in, IBA | located in, NAS PMID:10930526
- KLRB1: is active in, IBA | located in, TAS PMID:8077657; TAS
- MRAP: is active in, IBA | located in, IDA PMID:19329486; IEA
- TLR5: is active in, IDA PMID:24778236; IBA | located in, TAS; IEA
- PSTPIP1 (proline-serine-threonine phosphatase interacting protein 1): is active in, IBA | located in, IDA; EXP PMID:18480402; EXP PMID:9857189; IEA
- TRAF2: located in, NAS PMID:21081755; NAS PMID:33495445
- IL9R: is active in, IDA PMID:18829468 | located in, TAS PMID:1376929; TAS; IEA
- RGS7: is active in, IDA PMID:10521509; IBA | located in, EXP PMID:10339594; EXP PMID:15897264; TAS; IEA
- SLC39A1 (solute carrier family 39 member 1): is active in, IBA | located in, IDA PMID:11301334; EXP PMID:11696349; EXP PMID:16844077; TAS; 1 more
- GPR137B: located in, TAS PMID:9521871
- EPB41L2: is active in, IBA | located in, IDA; TAS PMID:9598318; IEA
- PDPN: located in, IDA; TAS PMID:10393083; IDA PMID:17046996; IDA PMID:18215137; 3 more
- SLC39A10: is active in, IBA | located in, IDA PMID:27274087; IEA
- DLG4: colocalizes with, ISS | located in, IDA; EXP PMID:12151521; TAS; IEA
- DRD1: is active in, IBA | located in, IDA PMID:11500503; IDA PMID:15569306; IC PMID:2144334; TAS; 2 more
